Disease: orofacial cleft
Species: Xenopus tropicalis
Database: Alliance of Genome Resources disease annotations
Description: A physical disorder that is characterized by cleft lip and/or cleft palate that result in feeding, speech and hearing problems caused by failures during development.
Identifier: DOID:0050567
Synonyms: CLEFT LIP/PALATE; cleft lip or cleft palate; nonsyndromic cleft lip/palate; nonsyndromic orofacial cleft; OFC; orofacial clefting
Parent terms: is a physical disorder; is a syndrome; is a Jaw Abnormalities; is a Mouth Abnormalities; is a lip disease
Child terms with annotated genes: craniofaciocardiohepatic syndrome (4); orofacial cleft 5 (1); orofacial cleft 7 (1); orofacial cleft 8 (1); orofacial cleft 10 (1); orofacial cleft 11 (1); orofacial cleft 6 (2); oblique facial clefting 1 (1); cleft palate (46); cleft lip (29)
Evidence codes: IEA electronic annotation

Associated genes (14):
- gstt1 (glutathione S-transferase theta 1): implicated via orthology, IEA based on GSTT1 (Hsa)
- axin2 (axin 2): implicated via orthology, IEA based on AXIN2 (Hsa)
- gstm1 (glutathione S-transferase mu 1): implicated via orthology, IEA based on GSTM1 (Hsa)
- cdh1 (cadherin 1, type 1): implicated via orthology, IEA based on CDH1 (Hsa)
- myh9 (myosin heavy chain 9): implicated via orthology, IEA based on MYH9 (Hsa)
- specc1l (sperm antigen with calponin homology and coiled-coil domains 1-like): implicated via orthology, IEA based on specc1lb (Dre)
- msx1 (msh homeobox 1): implicated via orthology, IEA based on Msx1 (Mmu)
- tfap2a (transcription factor AP-2 alpha): implicated via orthology, IEA based on Tfap2a (Mmu)
- cdh3 (cadherin 3): implicated via orthology, IEA based on CDH1 (Hsa)
- acss2 (acyl-CoA synthetase short chain family member 2, gene 1): implicated via orthology, IEA based on ACSS2 (Hsa)
- crispld2 (cysteine-rich secretory protein LCCL domain containing 2): implicated via orthology, IEA based on crispld2 (Dre)
- phyh (phytanoyl-CoA 2-hydroxylase): implicated via orthology, IEA based on PHYH (Hsa)
- meis2 (Meis homeobox 2): implicated via orthology, IEA based on MEIS2 (Hsa)
- loxhd1 (lipoxygenase homology PLAT domains 1): implicated via orthology, IEA based on LOXHD1 (Hsa)

Further genes annotated to more specific terms (57):
- amotl1 (angiomotin like 1)
- yap1 (Yes associated protein 1)
- six2 (SIX homeobox 2)
- nedd4l (NEDD4 like E3 ubiquitin protein ligase)
- foxe1 (forkhead box E1)
- golgb1 (golgin B1)
- acvr1 (activin A receptor type 1)
- piezo2 (piezo-type mechanosensitive ion channel component 2)
- col21a1 (collagen, type XXI, alpha 1)
- foxe3 (forkhead box E3)
- sumo1 (small ubiquitin like modifier 1)
- satb2 (SATB homeobox 2)
- fgf1 (fibroblast growth factor 1)
- slc19a1 (solute carrier family 19 (folate transporter), member 1)
- col2a1 (collagen, type II, alpha 1)
- mid1 (midline 1)
- ufd1 (ubiquitin recognition factor in ER associated degradation 1)
- tp63 (tumor protein p63)
- trim67 (tripartite motif containing 67)
- kif7 (kinesin family member 7)
- bmp4 (bone morphogenetic protein 4)
- colec11 (collectin subfamily member 11)
- chuk (component of inhibitor of nuclear factor kappa B kinase complex)
- mthfr (methylenetetrahydrofolate reductase (NAD(P)H))
- b3glct (beta 3-glucosyltransferase)
- tox3 (TOX high mobility group box family member 3)
- capzb (capping actin protein of muscle Z-line subunit beta)
- pomt1 (protein-O-mannosyltransferase 1)
- tgfbr2 (transforming growth factor beta receptor 2)
- LOC101733056 (angiomotin-like protein 1)
- lrrc32 (leucine rich repeat containing 32, gene 1)
- LOC101731214 (angiomotin-like protein 1)
- kdm1a (lysine (K)-specific demethylase 1A)
- LOC101733199 (angiomotin-like protein 1)
- nectin1 (nectin cell adhesion molecule 1)
- fgfr1 (fibroblast growth factor receptor 1)
- irf6.2 (interferon regulatory factor 6, gene 2)
- stac3 (SH3 and cysteine rich domain 3)
- nog (noggin)
- trim9 (tripartite motif containing 9)
- prmt1 (protein arginine methyltransferase 1)
- flnb (filamin B)
- grhl3 (grainyhead like transcription factor 3)
- irf6 (interferon regulatory factor 6)
- arhgap29 (Rho GTPase activating protein 29)
- ror2 (receptor tyrosine kinase like orphan receptor 2)
- gdf6 (growth differentiation factor 6)
- alx1 (ALX homeobox 1)
- mthfd1 (methylenetetrahydrofolate dehydrogenase (NADP+ dependent) 1, methenyltetrahydrofolate cyclohydrolase, formyltetrahydrofolate synthetase)
- tubb (tubulin beta class I)
- hoxa2 (homeobox A2)
- ripk4 (receptor interacting serine/threonine kinase 4)
- mapre2 (microtubule associated protein RP/EB family member 2)
- ctnnd1 (catenin delta 1)
- sdc2 (syndecan 2)
- tbx22 (T-box 22)
- cdc42 (cell division cycle 42)
